Organism: Aspergillus nidulans FGSC A4
Source: Gene Ontology annotations
Aspect: molecular function
Evidence codes: IBA biological aspect of ancestor

Genes annotated directly (1):
- ANIA_03331 (uncharacterized protein): enables, IBA

GO term: dGTPase activity
Catalysis of the reaction: dGTP + H2O = 2'-deoxyguanosine + 2 H+ + triphosphate.
Identifier: GO:0008832
Synonyms: deoxyguanosinetriphosphate triphosphohydrolase activity
Parent terms: is a triphosphoric monoester hydrolase activity
